16423987-SuppTable3f
Homo sapiens, Harmonizome dataset GeneSigDB Published Gene Signatures

Study: PMID:16423987
Link: http://genesigdb.org/genesigdb/signaturedetail.jsp?signatureId=16423987-SuppTable3f
Set type: PubMedID
Association: gene-PubMedID associations by PubMedID of publication reporting gene signature
Measurement: association by data aggregation

Genes (14):
- CALD1 (caldesmon 1)
- CTNNA1 (catenin alpha 1)
- DUSP10 (dual specificity phosphatase 10)
- KCNK5 (potassium two pore domain channel subfamily K member 5)
- LGALS8 (galectin 8)
- MECOM (MDS1 and EVI1 complex locus)
- PCNA (proliferating cell nuclear antigen)
- PIM1 (Pim-1 proto-oncogene, serine/threonine kinase)
- PKIG (cAMP-dependent protein kinase inhibitor gamma)
- PRPS1 (phosphoribosyl pyrophosphate synthetase 1)
- SEMA4C (semaphorin 4C)
- SRGN (serglycin)
- SWAP70 (switching B cell complex subunit SWAP70)
- WSB2 (WD repeat and SOCS box containing 2)
